# immunodeficiency 18

Organism: Xenopus laevis
Source: Alliance of Genome Resources disease annotations
Evidence codes: IEA electronic annotation

A primary immunodeficiency disease characterized by onset in infancy or early childhood of recurrent infections with variable severity that has material basis in homozygous or compound heterozygous mutation in the CD3E gene on chromosome 11q23.3.

Associated genes (2):
- cd3e.S (CD3e molecule S homeolog): implicated via orthology, IEA based on CD3E (Hsa)
- cd3e.L (CD3e molecule L homeolog): implicated via orthology, IEA based on CD3E (Hsa)

Identifier: DOID:0111971
Synonyms: CD3-epsilon deficiency; IMD18; immunodeficiency due to defect in CD3-Epsilon
Parent terms: is a autosomal recessive disease; is a primary immunodeficiency disease
